Phenotype: Impaired thromboxane A2 agonist-induced platelet aggregation
Species: Homo sapiens
Database: Human Phenotype Ontology gene annotations
Description: Abnormal response to thromboxane as manifested by reduced or lacking aggregation of platelets upon addition of thromboxane A2 receptor agonists.
Identifier: HP:0011894
Parent terms: is a Impaired platelet aggregation

Genes with this phenotype in their diseases (3):
- ITGB3 (integrin subunit beta 3): Glanzmann thrombasthenia (ORPHA:849)
- TBXA2R (thromboxane A2 receptor): bleeding disorder, platelet-type, 13, susceptibility to (OMIM:614009, 4/4)
- ITGA2B (integrin subunit alpha 2b): Glanzmann thrombasthenia (ORPHA:849)
